Organism: Homo sapiens
Source: ChEA3 tissue library, prostate
Content: genes co-expressed with the factor in samples of this tissue

Co-expressed genes (300):
POM121L9P, PKD1L3, PIK3R6, RP4-809F18.1, ANKFN1, SIGLEC6, IFNG, CD99P1, AC004381.8, ABCB1, ANKRD62P1, OR5BT1P, CAPN3, ENPP7P1, KIZ, OR2A1, RP11-303G3.6, WFIKKN2, IGKJ2, GRIFIN, AC055876.1, MALRD1, ALPI, ENDOU, RPL23AP51,
RP11-433C9.3, CTD-2666L21.1, LILRA4, RP11-382B18.5, RP11-697N18.3, RP11-795F19.5, ARSLP1, RP11-157L3.6, DEFB109B, RP13-33H18.1, REG3A, CSH1, RP11-15B24.3, AF011889.5, CLCP1, GLUD1P6, RP11-407P15.1, RP11-536C10.20, AC025263.3, PPP1R2P1, PFN1P3, PARP4P3, GPR79P, FGF10, SIGLEC22P,
CLDN34, RP11-505K9.4, LDC1P, GS1-124K5.8, RP11-343C2.7, RP1-172N19.1, RP5-937E21.8, CYP2G1P, RP11-586K12.13, RP11-403P17.5, AC093063.2, ANTXRLP1, RP11-605P22.1, GOLGA8M, XX-FW81066F1.2, DEFB131A, RP11-192I24.1, RP13-228J13.10, BMS1P21, OR5BK1P, RP11-506K19.1, BPIFB9P, RP11-481L19.3, TMEM247, RP11-403I13.4,
CSH2, ZNF512, HSFY2, AC016582.2, AC073135.8, CICP6, CSPG4P5, RAB40AL, AC007228.8, FAM90A2P, IDSP1, FAM238A, TRGV1, PGA5, GOLGA2P2Y, RP11-536C10.12, RP11-1221G12.2, RP11-402G3.5, GS1-600G8.4, RP11-885B4.2, CTD-2313N18.7, CTD-2285G11.1, AC005779.2, SPDYE18, OR8T1P,
IL21, FDPSP7, TSSK1B, DEFB109D, CCDC33, OR6E1P, CTB-161M19.2, RP11-123K3.4, RP11-727A23.8, SASH3, IGKJ1, RP13-210D15.4, CTD-2547E10.6, RP11-844P9.2, CYP4F24P, RP11-215A19.2, EEF1DP2, TRGV5, RP11-23J9.6, OR7E101P, RP11-342A23.1, RP4-614O4.11, CHST4, UBE2Q2P11, AP005242.1,
RP11-508N22.9, GPR65, ADGRG3, RP13-210D15.9, SAA2-SAA4, RBMY2BP, ENPP7P7, RP11-182J1.14, INHCAP, RP11-100G15.10, MRPL35P3, RP11-193F5.4, RP11-77K12.5, OR9K1P, RP11-212P7.1, AL365273.1, RP11-106M3.2, LGALS17A, TEX12, FAM74A3, RP11-23J9.7, GS1-259H13.13, CTXN2, KLF17P2, RP11-64D22.5,
AP002884.2, AC023908.1, CYP4A26P, UBE2Q2P6, BCRP7, ESRRAP2, RP11-236F9.2, PRSS51, CTD-2649C14.1, RP11-100G15.12, ENPP7P3, AC010642.2, ADGRE1, TRDC, ZNF705A, HMGN2P27, LINC00674, HCG27, RP11-369J21.13, RP11-474N8.9, AC090774.2, ENPP7P4, CSPG4P11, DMBT1, BMS1P3,
RP11-145E5.5, RP11-98L5.5, ZBTB32, ACKR5, GOLGA8O, DEFB109A, RP11-141C7.5, ANKRD18CP, RP11-402G3.3, CLEC19A, C5orf67, VPS11, SMIM2, MRPL42P4, SLC71A3P, BMS1P7, RP11-69H7.2, C3orf85, RP11-741G21.1, NR2E3, RRN3P2, PTP4A1P6, RP3-370M22.8, FAM90A24, PGBD4P3,
SLC6A21P, RP11-404P21.9, ADAM20P1, ULK4P2, TBC1D26, ATXN3L, PPP1R2P4, OR7E12P, RFPL1, TSSK2, RP11-322N21.2, RP11-727A23.1, RPL13P6, RP11-572F4.1, OR5E1P, MOXD2P, RP1-37E16.12, UGT2A3, CADM3, RP11-392E22.5, DASS-23B5.1, CEP164P1, SPTLC1P1, CLEC20A, CDX1,
NME2P1, NRN1L, OR5AH1P, FIGNL2, MTTP, CICP4, EEF1DP7, FAM187B2P, PYY2, PPP2R2D, RP11-343C2.9, FAM86KP, RPL23AP11, MIPEPP3, RP11-403F21.4, ZCCHC18, ZFP92, RPSAP41, PCBP2, TRIOBP, RP11-401E9.3, IMPA1P1, KRT8P47, CR848007.2, UBE2Q2P16,
RP11-1223D19.1, PSPC1P1, NFATC3, RP11-17M15.2, RP11-346J10.2, ULK4P1, CTXND1, MGAM2, OR52V1P, CTD-2104P17.1, RP11-119D9.4, CSPG4P13, GBGT1, SMURF2P1, GCSHP3, ATE1OSP, RP11-73B2.6, RNF186, GUCY2C, AC093724.2, RP11-81A22.5, TEX21P, IDI2, TCP10L, GIMD1,
REP15, TCAF2P1, RP11-529H20.3, RP11-266K4.1, AKR1C8, AC027682.1, ZNF705EP, ENPP7P2, LGALS9DP, SIGLEC17P, RP11-1281K21.2, CELF6, IFITM4P, CHMP4A, LA16C-60G3.6, RP11-65B7.2, CCDC175, TPTE2P5, RP11-113C12.4, ACOT6, RNASE4, HAND2, CCDC180, SULT1A2, LA16C-306E5.2

Transcription factor: ZNF831 (zinc finger protein 831)
